Relations of Homo sapiens FCN1 in curated interaction databases, through Pathway Commons

FCN1 interacts with BPIFB1 (BioGRID) [PMID 33961781]; BRAF (BioGRID) [PMID 26186194, 28514442, 33961781]; C8orf58 (BioGRID) [PMID 33961781]; COLGALT2 (BioGRID) [PMID 26186194]; CRP (IntAct) [PMID 21037097]; DNAJC13 (IntAct/BioGRID) [PMID 26186194, 28514442, 33961781]; ELN (BioGRID/HPRD) [PMID 8947836]; FBLN1 (BioGRID) [PMID 26186194]; FCN2 (IntAct/BioGRID) [PMID 26186194, 28514442, 33961781]; FFAR2 (IntAct) [PMID 21037097]; HSPA5 (BioGRID) [PMID 33961781]; JCHAIN (BioGRID) [PMID 33961781]; KIAA0319L (IntAct/BioGRID) [PMID 26186194, 28514442, 33961781]; KIAA1549 (IntAct/BioGRID) [PMID 26186194, 28514442, 33961781]; KLHL22 (BioGRID) [PMID 33961781]; LCN1 (BioGRID) [PMID 33961781]; LCN2 (BioGRID) [PMID 33961781]; LGALS3BP (BioGRID) [PMID 33961781]; LTF (BioGRID) [PMID 33961781]; MASP1 (IntAct/HPRD) [PMID 10679061, 16116205]; MASP2 (IntAct/HPRD) [PMID 10679061, 16116205]; NUDT18 (BioGRID) [PMID 33961781]; PIGR (BioGRID) [PMID 33961781]; PLOD2 (BioGRID) [PMID 33961781]; PODXL (IntAct/BioGRID) [PMID 26186194, 28514442, 33961781].
FCN1 interacts with POTEF (IntAct/BioGRID) [PMID 26186194, 28514442, 33961781]; PSMD10 (BioGRID) [PMID 33961781]; PTPRA (IntAct/BioGRID) [PMID 26186194, 28514442, 33961781]; PTPRG (IntAct/BioGRID) [PMID 26186194, 28514442, 33961781]; SEZ6L2 (IntAct/BioGRID) [PMID 26186194, 28514442, 33961781]; SUSD5 (IntAct/BioGRID) [PMID 26186194, 28514442, 33961781]; TGFB1 (BioGRID/HPRD) [PMID 7686157]; TLR4 (IntAct) [PMID 29150600]; TMEM52B (BioGRID) [PMID 26186194]; TRABD (IntAct/BioGRID) [PMID 28514442, 33961781]; TRIM7 (BioGRID) [PMID 33961781]; UMOD (IntAct) [PMID 32045104]; ZG16B (BioGRID) [PMID 33961781]; ZMYM6 (BioGRID) [PMID 33961781].